Relations of Homo sapiens CCL28 in curated interaction databases, through Pathway Commons

CCL28 interacts with ACKR2 (HPRD) [PMID 10781587]; CCL11 (IntAct/BioGRID) [PMID 28381538]; CCL13 (IntAct/BioGRID) [PMID 28381538]; CCL17 (IntAct/BioGRID) [PMID 28381538]; CCL21 (IntAct/BioGRID) [PMID 28381538]; CCL26 (IntAct/BioGRID) [PMID 28381538]; CCL5 (IntAct/BioGRID) [PMID 28381538]; CCR10 (HPRD) [PMID 10781587]; CCR3 (HPRD) [PMID 10975800]; CXCL10 (IntAct/BioGRID) [PMID 28381538]; CXCL12 (IntAct/BioGRID) [PMID 28381538]; CXCL13 (IntAct/BioGRID) [PMID 28381538]; CXCL14 (IntAct/BioGRID) [PMID 28381538]; CXCL17 (IntAct/BioGRID) [PMID 28381538]; CXCL2 (IntAct/BioGRID) [PMID 28381538]; CXCL9 (IntAct/BioGRID) [PMID 28381538]; DDI1 (IntAct/BioGRID) [PMID 21516116, 25416956, 31515488, 32296183]; DYNLT3 (IntAct/BioGRID) [PMID 32296183]; ONECUT1 (BIND) [PMID 14988562]; PF4 (IntAct/BioGRID) [PMID 28381538]; PF4V1 (IntAct/BioGRID) [PMID 28381538]; PPBP (IntAct/BioGRID) [PMID 28381538]; PSMA3 (IntAct/BioGRID) [PMID 25416956]; STUB1 (IntAct/BioGRID) [PMID 25416956]; TSC1 (IntAct/BioGRID) [PMID 32296183].
CCL28 interacts with XCL1 (IntAct/BioGRID) [PMID 28381538]; XCL2 (IntAct/BioGRID) [PMID 28381538].